GO term: 10-formyltetrahydrofolate catabolic process
Species: Gallus gallus
Database: Gene Ontology annotations
Description: The chemical reactions and pathways resulting in the breakdown of 10-formyltetrahydrofolate, the formylated derivative of tetrahydrofolate.
Identifier: GO:0009258
Synonyms: 10-formyl-THF catabolic process; 10-formyl-THF catabolism; 10-formyltetrahydrofolate breakdown; 10-formyltetrahydrofolate catabolism; 10-formyltetrahydrofolate degradation
Parent terms: is a 10-formyltetrahydrofolate metabolic process; is a folic acid-containing compound catabolic process; is a dicarboxylic acid catabolic process
Aspect: biological process
Evidence codes: IBA biological aspect of ancestor; IEA electronic annotation

Genes annotated directly (1):
- ALDH1L2 (aldehyde dehydrogenase 1 family member L2): involved in, IEA; IBA
